Organism: Homo sapiens
Source: miEAA, NPInter mature

microRNAs (24):
- hsa-miR-1184
- hsa-miR-1205
- hsa-miR-145-3p
- hsa-miR-200b-3p
- hsa-miR-200c-3p
- hsa-miR-302a-3p
- hsa-miR-302b-3p
- hsa-miR-302c-3p
- hsa-miR-302d-3p
- hsa-miR-372-3p
- hsa-miR-373-3p
- hsa-miR-378h
- hsa-miR-4268
- hsa-miR-429
- hsa-miR-452-3p
- hsa-miR-5195-3p
- hsa-miR-520d-3p
- hsa-miR-542-3p
- hsa-miR-630
- hsa-miR-640
- hsa-miR-657
- hsa-miR-670-5p
- hsa-miR-758-3p
- hsa-miR-922

microRNA set: SARNP
